Organism: Homo sapiens
Source: Harmonizome dataset TISSUES Text-mining Tissue Protein Expression Evidence Scores
Set type: tissue
Association: protein-tissue associations from automated text-mining of biomedical literature
Measurement: association by text-mining

Genes (63):
MYH13, PDE8B, MYH6, RIMS3, MYBPC1, SGCB, MYH4, PRKCZ, UTRN, RPS19, ACHE, ITGA7, THAP1, DNAH8, CALCA, SHF, TES, ADGRV1, DMD, LMNB1, TERF2, DAG1, MYF5, MRI1, YIPF1,
HSF4, NOTCH1, BCAN, GPR162, DCTN1, ATXN3, HMOX2, TAC1, SCN4A, SMUG1, MYOG, ASPSCR1, CNTN2, CS, TH, CLEC3A, TRPV4, CASQ1, AR, CASQ2, MYOD1, CAV3, CLEC2B, CLEC10A, PNMA2,
PAX7, GAL, ENO1, F2, IGF1, NPY, ISL1, SLC18A3, RELN, BCHE, CAMP, F9, TPH1

Gene list: laryngeal muscle
The intrinsic muscles of the larynx are the aryepiglottic(us), arytenoid(eus), cricoarytenoid(eus), cricothyroid(eus), thyroarytenoid(eus), thyroepiglottic(us) and vocal(is). (BRENDA Tissue and Enzyme Source Ontology, BTO_0001626)
